Organism: Schizosaccharomyces pombe
Source: PomBase single-locus phenotype annotations

Genes whose perturbation gives this phenotype (3):
- ntp1 (alpha,alpha-trehalase Ntp1): ntp1-S51A (amino_acid_mutation, Not assayed or wild type, Enzyme assay data) PMID:15965643; ntp1-S71A (amino_acid_mutation, Not assayed or wild type, Enzyme assay data) PMID:15965643; ntp1-S6A (amino_acid_mutation, Not assayed or wild type, Enzyme assay data) PMID:15965643; 1 more
- sty1 (mitogen-activated protein kinase Sty1): sty1delta (deletion, Enzyme assay data) PMID:12855726; sty1delta (deletion, Enzyme assay data) PMID:9202173
- wis1 (mitogen-activated protein kinase kinase Wis1): wis1delta (deletion, Enzyme assay data) PMID:9202173

Phenotype: alpha,alpha-trehalase activity increase abolished during cellular response to salt stress
A molecular function phenotype in which the observed rate of alpha,alpha-trehalase activity does not increase as a result of a salt stress stimulus.
Identifier: FYPO:0003458
Synonyms: absent increase in trehalase activity in response to salt stress; neutral trehalase activity increase abolished during cellular response to salt stress
Parent terms: is a abnormal alpha,alpha-trehalase activity
